Term: hyper IgM syndrome
Species: Homo sapiens
Database: DISEASES (Jensen lab), knowledge channel; confidence from 1 to 5
Description: A hyperimmunoglobin syndrome that is characterized by an immune system that fails to produce normal levels of the antibodies IgA, IgG and IgE but can produce normal or elevated levels of IgM.
Identifier: DOID:0080544
Synonyms: HIGM; hyper-IgM immunodeficiency syndrome; hyper-IgM immunodeficiency syndromes; hyper-IgM syndromes; immunodeficiency with hyper-IgM; immunodeficiency with hyper-IgM syndrome
Parent terms: is a hyperimmunoglobulin syndrome
Child terms with annotated genes: X-linked hyper IgM syndrome (1)

Genes annotated directly (1):
- CD40LG (CD40 ligand): confidence 5, MedlinePlus
